intramolecular hydroxytransferase activity
Rattus norvegicus, Gene Ontology annotations

Catalysis of the transfer of a hydroxyl group from one position to another within a single molecule.

Identifier: GO:0050486
Synonyms: intramolecular transferase activity, transferring hydroxy groups
Parent terms: is a intramolecular transferase activity
Child terms with annotated genes: hydroperoxy icosatetraenoate isomerase activity (2)
Aspect: molecular function
Evidence codes: IEA electronic annotation; ISO sequence orthology; ISS sequence or structural similarity

Genes annotated directly (1):
- Aloxe3 (arachidonate epidermal lipoxygenase 3): enables, ISS; IEA; ISO

Further genes annotated to more specific terms (1):
Alox15
